# hsa-miR-761

Organism: Homo sapiens
Source: Harmonizome dataset TargetScan Predicted Conserved microRNA Targets
Set type: microRNA
Association: target gene-microRNA associations predicted using conserved miRNA seed sequences
Measurement: association by computational motif search

microRNA 761. microRNAs (miRNAs) are short (20-24 nt) non-coding RNAs that are involved in post-transcriptional regulation of gene expression in multicellular organisms by affecting both the stability and translation of mRNAs. miRNAs are transcribed by RNA polymerase II as part of capped and polyadenylated primary transcripts (pri-miRNAs) that can be either protein-coding or non-coding. The primary transcript is cleaved by the Drosha ribonuclease III enzyme to produce an approximately 70-nt stem-loop precursor miRNA (pre-miRNA), which is further cleaved by the cytoplasmic Dicer ribonuclease to generate the mature miRNA and antisense miRNA star (miRNA*) products. The mature miRNA is incorporated into a RNA-induced silencing complex (RISC), which recognizes target mRNAs through imperfect base pairing with the miRNA and most commonly results in translational inhibition or destabilization of the target mRNA. The RefSeq represents the predicted microRNA stem-loop. [provided by RefSeq, Sep 2009] (NCBI Entrez Gene Database, 100313892)

Genes (663):
SLC18B1, JPH2, RNF115, FAM110D, TMEM161B, COP1, LEPROTL1, LPGAT1, RAPGEFL1, ZFAND3, RFX7, PGF, BAZ2A, SLC8A1, RALGAPB, SORCS1, SYS1, GPR85, FBLN5, HMGN3, KCNJ13, TGOLN2, NAA15, RCSD1, ATP2A3,
MOBP, SEC24C, SEMA3D, MED19, TMED9, ATP8A1, ZNF395, DMXL2, TMEM225, USP24, LSM12, IPO11, SDAD1, LHX6, CTBP1, TPP1, FAM20B, C3orf18, QKI, WDR86, UBE2R2, EGFLAM, HSD17B8, NEO1, TMEM248,
MEF2C, DOCK8, MB21D2, CSF1, LRRC10, MEAF6, FNDC5, KCNH8, KANSL3, HDLBP, CYBRD1, PAN2, MTM1, ARHGEF3, F8, SOX8, DMWD, DCAF10, IP6K2, RAB6A, KIF7, HNRNPA3, ASB16, BNIP5, SMIM12,
PLD2, AFMID, FBXO32, CTNNB1, UBAP2L, TFAP2C, GFRA1, SLC25A25, CLASP1, ZNF710, PRICKLE2, DHRS4, DHRS4L1, DHRS4L2, CPEB1, SHFL, ABLIM3, PPP2CB, DOCK5, TENT2, ZNF641, THRAP3, FGF14, PTER, INTS2,
RBP3, PCLO, PANK1, DISP2, LINGO4, AMER1, YWHAZ, CRKL, TMIE, RAB14, EML3, MITF, BCL9L, DRP2, PAX7, SPPL3, MLLT10, TBC1D10B, PRR15L, SALL1, SLC6A6, KRTAP10-4, BCL2L11, NOS1, TMEM33,
ACLY, ATP2C1, CPA4, USP46, EDF1, KYAT3, ING4, NUFIP2, NRIP1, CD276, TANC2, DBNDD2, TAF15, MAP2, CHMP6, ZBTB20, C9orf78, CHURC1, PML, MFSD6, CBL, TXLNA, VRK3, NFATC4, DESI1,
PARD6B, HAPSTR1, CD247, NAA50, DOCK9, NSUN4, IRS2, POU2F1, TNFAIP8L2-SCNM1, COLQ, GALNT7, SCNM1, CNOT2, FAM133B, CPSF4, CRY2, PPP1R3F, SENP2, ASXL1, CHAC1, APOBEC2, C5orf63, FAM135B, ARPC5L, MARCHF6,
NHERF2, LDOC1, AAR2, CCN4, SPIRE1, LTF, BCAP29, ARVCF, PIM1, PLA2G3, NBR1, ZNF212, GSK3B, BTAF1, REEP2, SLC24A4, INCENP, TRPS1, UBOX5, PPP2R1A, GFI1B, ERRFI1, YAF2, CCDC149, HNRNPU,
CELF1, HDGF, SPTBN2, TOMM22, TWF1, PPTC7, SLC23A2, RAB15, RPS6KA3, NTN1, TMEM150A, GOSR2, MTPN, ARID3B, RIMS3, ZNF687, MAPK1IP1L, SARM1, LY6E, LRP2, BCL11A, PRKAR1A, MFN2, VTI1A, HPSE2,
TMEM135, VASH1, EPG5, KPNA3, ZSWIM5, CCDC190, TNPO1, SLA2, PHF6, GPR161, ANKRD6, MCAT, MICU1, SMARCC1, CAMSAP3, TLE3, ZDHHC18, PARP16, GRAMD2B, CLDN6, NDC1, ATP2A2, PSIP1, JAKMIP2, RAB24,
CADM1, BMP8B, SLIT1, MAPRE1, PPDPFL, PFKFB4, SNX11, SRGAP3, PSMF1, KRTAP4-4, PPME1, MAP6D1, PAPPA, UBE2B, CD320, SRD5A2, CD163, GALNT18, BRPF3, GPR6, CDKN1C, TRIM44, EZH1, PPP6C, LRRC38,
GOLPH3L, TMEM229B, RRP7A, SNCA, RASSF5, SLC12A9, TNFAIP8, RHOBTB2, MINK1, FOXP2, FAM53C, POU4F2, FAT4, NIPSNAP1, LRRC59, LMOD1, KIF21B, MIPOL1, PHLDA3, POLR2F, SHISA6, TRIP10, BACE1, LINC01600, DEK,
LRP1B, VAV2, GATAD2B, KMT5A, NOTCH2, PLAGL2, PNPLA6, VASN, LURAP1, RAB4B, GCC2, MYO18A, SORL1, CDH11, NDRG3, CD109, KLHDC3, RAB5B, PTGS2, RC3H1, FGD6, PPP1R12A, SRSF1, ITGB8, TXLNG,
BAHD1, SPCS2, REPIN1, GRIN1, RAB34, CHRM1, SULF1, TRA2B, IGDCC3, RUBCN, DCAF1, USP20, NBL1, ARIH2, HIF1AN, MICOS10-NBL1, GDNF, CARNS1, ACOX1, CLEC2L, IRS1, HDGFL1, KCNC2, PIK3AP1, UGGT1,
ARHGAP26, PDRG1, CHRD, AHCYL1, DIAPH1, KCNK3, NUAK1, PDLIM2, FGFR1, CACNA1I, TLK1, IQSEC2, STRN, GPN1, PRR14L, NMT1, PLPP3, SNTB2, PCDH1, PROSER1, WDR33, CLDN2, NECTIN1, CTSB, DOLPP1,
APH1A, PELI3, NLE1, HMG20A, PPARGC1A, ARHGAP10, NCKIPSD, ACAP3, MMP24, PAFAH1B2, KCNJ14, RGMA, ADORA2A, TRARG1, TGIF2, AKAP12, MSRB1, ATP2B4, LRATD2, GRB10, NOMO2, NOMO1, NOMO3, SLAIN2, NCKAP5L,
TLE4, ESRRA, RAVER1, CDK6, LIPG, ART1, MAP4, PIP4K2B, RNF8, MECOM, CDK3, TAX1BP3, KPNA1, SCN1A, MARK2, EXOC3L2, ARL8A, BCDIN3D, PLEKHG3, WDR83OS, SRPRB, KLK10, ZNF609, STAT2, HSPA12A,
ZNF217, GRK3, ESRRG, CRACR2B, NGFR, RBM38, POU4F1, FBXO44, ZNF512B, CAPN5, TMEM53, PAX8, SCARB1, DAGLA, CREB1, ARL2, STAG2, CDCA7L, CTNNBIP1, MTMR3, MAST4, OPRK1, PURB, DCAF5, MDGA1,
NEMP1, PIANP, VSTM4, SMG5, LIMK2, DGKZ, SYNC, CPEB4, DLL1, ZBTB39, SPATS2L, ATG14, UBE2O, LRP8, ELAPOR2, PTPRD, CTF1, TNK2, VANGL2, ASXL2, GANC, FOXO4, UBE4A, SCN2A, TIMP2,
WDR82, KIFC3, RAB43, FKBP5, SCN3A, NHSL3, RETREG2, HMGA1, POLR3A, PARD6G, HS2ST1, MTFR1, GRK2, SERINC5, BCL2L2, EFCC1, PHLPP2, SACK1A, PICK1, DUSP15, BMP2, CAMTA1, ERCC6L2, SLC12A4, SNX30,
SMYD5, NLGN1, PTCH2, SHOC2, TFDP2, KLC2, WDTC1, UGGT2, PKD1, RAB35, IHH, UBALD1, PPIP5K1, ZFHX3, CEP170B, RAP2B, USB1, TUBA8, YWHAH-AS1, CHPF, SLC4A4, PCDH7, TMEM97, FIGN, NRARP,
CAPRIN1, ATP8B2, ZBTB44, SLC25A4, LUZP1, NECTIN2, CHD2, EHD2, FOSB, DPYSL5, UBE2H, BMP8A, CCNT2, NSD1, DUSP8, DCLK1, E2F2, NECTIN4, CREBL2, CHD3, THAP3, GLG1, IGSF9B, ITCH, DIO3,
KLHDC10, GIGYF2, TNFAIP3, KIAA1671, KIF1B, ISY1-RAB43, RTN2, ZIC1, KIAA0930, AAK1, LARP1, SV2B, AP1S3, SAMD4A, SCN5A, KMT2D, AKAP13, CDS2, PPM1A, GPD1, CACNB1, CD47, IL17RD, PLEKHM1, AGAP2,
DLGAP2, STXBP4, ERLIN2, TBC1D24, ARHGEF12, EEIG1, SUSD6, CIPC, EXOC5, ATRX, PHF21A, STX6, SEMA6A, ANKRD40, CPD, HNRNPUL2, KPNA4, CALU, UHMK1, LRATD1, ARHGAP31, PHC2, GNAI2, TRAM2, RIMBP2,
SOX12, SRRM4, NPTXR, TBL1XR1, AGO1, ZBTB41, RUNX1, BCL11B, FIGNL2, TAOK1, CREBZF, SEPSECS, CAMK2D, JDP2, STIMATE, PTGR3, CALN1, SGCD, LRRC8C, RTL6, TATDN2, ADGRL1, RIMS4, VPS53, HTR2C,
NXPH3, CBX5, PCGF3, KSR2, ZNF445, UBN2, CTDSP2, RUNX1T1, NFATC3, PRDM16, KCNJ10, PEG10, CDC42SE1, VAPB, RAPGEF1, TET3, BNC2, SYT2, TTC7A, ABI2, SLC30A8, ZNF618, IPO9, UTP25, BMF,
NDOR1, ERC1, TSPAN9, XYLT1, RNF44, ANKRD52, CHST3, INKA2, SEMA5A, TRAF3, FMNL3, LZTS1, CBFA2T2

Link: http://www.targetscan.org/cgi-bin/targetscan/vert_70/targetscan.cgi?mirg=hsa-miR-761
